reproductive system disease
Homo sapiens, Harmonizome dataset GWASdb SNP-Disease Associations

A disease of anatomical entity that is located_in reproductive system organs. (Human Disease Ontology, DOID_15)

Link: http://jjwanglab.org/gwasdb/gwasdb2/gwasdb2/go_trait/DOID:15
Set type: disease
Association: gene-disease associations by manual GWAS curation
Measurement: genetic association by data aggregation from genome-wide association and other genetic association studies

Genes (299):
SMOC1, LDAH, SOX7, GLIS1, SORBS2, LIN28B, CYP19A1, NEDD4L, LINC02898, ZNF695, VAV3, MPDU1, SENP3, ABO, ZFAT, GYS1, ARMC9, IL1R2, SYNE3, PTK2, CHSY1, GLDN, CFB, ADGB, HLA-DRA,
NR6A1, CDKN2B-AS1, MAST4, TDRKH, TSBP1, FAT1, CUBN, ZFPM1, SLC2A5, CYP2R1, NALF1, UGT1A10, BTNL2, MOBP, HTR4, LOC100289473, SOX5, WNT4, ARHGAP24, GREB1, COL18A1, CSMD1, CACNA2D1, REEP3, PTPRD,
CDH4, UPK1B, GALNT12, FRMD4A, AMPH, SLCO5A1, FGD6, CRPPA, VEZT, PDE3A, ADAMTS19, IL33, GRIN2B, MARCO, NPR3, PDE1C, ESR2, ANAPC4, ATRNL1, ASTN2, CEP112, OR9Q1, PVALB, EPC1, CALD1,
NOTCH4, NTM, CRACR2A, FHOD3, AHCY, MKKS, MCPH1, AOX2P, DNAH10, GPA33, PCSK5, CFAP77, KSR2, CNTN4, PTAR1, OR56A4, SYNE1, KDM4C, PHF2P1, MACROD2, ESR1, FLJ40288, CNTN5, MAGI2, LINGO2,
LHFPL3, RPTOR, CCDC33, FN1, AGBL1, TSNARE1, WWC1, PRIM2, EPSTI1, GPR75-ASB3, SCHIP1, DNMBP, SHANK1, TM7SF3, DISP2, KBTBD12, ROBO1, DSCAML1, CDK19, TMEM35A, LOC647323, UROC1, BCAP29, PGR, CNOT2,
DNM3, AVEN, USP8, DPF3, ANGPT1, ASIC2, PCDH7, SPOCK3, ERLEC1, RYR2, NELL1, PDZRN4, SDK2, MCC, SNTA1, MS4A15, SLC36A1, CACNG4, KTN1, POU6F2, LOC100288181, LOC339298, ASB3, CDCP1, PENK,
FHIT, FAM169BP, LPP, ALG8, PLXDC2, PRNT, KCNN3, RPE65, ILRUN, FXYD3, CDH12, IRAG1, ALDH9A1, FGG, DCP2, SELENOW, PGLYRP3, SCARA5, PKNOX2, PEBP4, CKMT2, STK32C, TFAP2D, SGSM1, COL4A2,
KANK1, ZBTB7C, MDGA2, NPHP4, GADL1, ARHGAP42, MTMR3, PPM1L, NEK11, PDZD2, SLC35F4, TMPRSS4, TEX36, PUM2, PERP, IL17RC, PXMP4, ONECUT3, NRP1, KIAA1217, NFASC, RIIAD1, IFNLR1, ZNF831, WNT3A,
SRGAP3, FNDC3B, EPHA4, PAK5, VCL, RMDN2, APBA1, SLC14A2, NPAP1, GNAO1, CADM2, KCNH1, SACS, HEG1, NUP98, SLC9A9, MAPK14, WDR26, DOCK1, LRP1B, NIN, AQP9, ARHGEF17, BAHCC1, HUNK,
NTRK2, SNX27, PRKG1, SPAG17, PVT1, PTCRA, CDC42SE1, PDGFD, PSAT1, CACHD1, CSMD2, GRID2, PARD3B, DAG1, ATP8A2, MR1, SASH1, IGF2R, NCKAP5, FRYL, NELL2, ADAMTS12, SLC44A3, PAX8, CACNG3,
HELQ, FBLIM1, BTBD9, RUBCNL, ATP8B4, SERPINB9, LOXHD1, TUBA8, DOCK2, NLGN1, MAP3K6, ZDHHC14, CYYR1, SEMA6D, DROSHA, OR51B5, TPRG1, ESPNL, INTS9, SLC35F3, CAMK2A, WWOX, SERPINI1, CYP2B6, PANX1,
MYOM2, BDNF-AS, ARK2C, DNHD1, PTPRT, KCNMB4, ZNF423, ALDH1B1, TLR10, MGC27382, MST1, ASCC2, THSD4, PKD1L1, TNFRSF10B, GPR158, DISC1, UAP1, C5orf22, MYO5C, KCNG2, SCFD2, TBX15, TMEM164
